Relations of Homo sapiens SIRPG in curated interaction databases, through Pathway Commons

SIRPG interacts with CD47 (IntAct) [PMID 15383453]; FOS (IntAct) [PMID 32814053]; GATM (IntAct) [PMID 32814053]; LTF (IntAct/BioGRID) [PMID 26186194, 28514442]; SIRPA (IntAct/BioGRID) [PMID 26186194, 28514442, 33961781]; SPCS2 (BioGRID) [PMID 26186194].